microRNA: hsa-miR-24
Species: Homo sapiens
Database: miRecords validated targets

Validated targets (13):
- ACVR1B (activin A receptor type 1B): PMID 17906079
- AURKB (aurora kinase B): PMID 19748357
- BRCA1 (BRCA1 DNA repair associated): PMID 19748357
- CCNA2 (cyclin A2): PMID 19748357
- CDK1 (cyclin dependent kinase 1): PMID 19748357
- CDK4 (cyclin dependent kinase 4): PMID 19748357
- CDKN2A (cyclin dependent kinase inhibitor 2A): PMID 18365017
- DHFR (dihydrofolate reductase): PMID 17686970, 20041160
- E2F2 (E2F transcription factor 2): PMID 19748357
- FEN1 (flap structure-specific endonuclease 1): PMID 19748357
- MAP2K4 (mitogen-activated protein kinase kinase 4): PMID 19861690
- MAPK14 (mitogen-activated protein kinase 14): PMID 15131085
- MYC (MYC proto-oncogene, bHLH transcription factor): PMID 19748357
